GO term: neuropeptide catabolic process
Species: Bos taurus
Database: Gene Ontology annotations
Description: The chemical reactions and pathways resulting in the breakdown of neuropeptides. Neuropeptides are signaling peptides that travel across a synaptic junction.
Identifier: GO:0010813
Parent terms: is a peptide catabolic process
Child terms with annotated genes: substance P catabolic process (2)
Aspect: biological process
Evidence codes: ISS sequence or structural similarity

Genes annotated directly (1):
- CTSH (cathepsin H): involved in, ISS

Further genes annotated to more specific terms (2):
ACE, MME
